ECTRODACTYLY, ECTODERMAL DYSPLASIA, AND CLEFT LIP/PALATE SYNDROME 1
Homo sapiens, Enrichr library DisGeNET

Set type: genes associated with a disease
Resource: https://www.disgenet.org

Genes (72):
- CTNNB1 (catenin beta 1)
- MMP11 (matrix metallopeptidase 11)
- RASSF1 (Ras association domain family member 1)
- FOXO1 (forkhead box O1)
- PIK3CB (phosphatidylinositol-4,5-bisphosphate 3-kinase catalytic subunit beta)
- CCR1 (C-C motif chemokine receptor 1)
- PIK3R1 (phosphoinositide-3-kinase regulatory subunit 1)
- APC (APC regulator of Wnt signaling pathway)
- MIR503 (microRNA 503)
- GABPA (GA binding protein transcription factor subunit alpha)
- MIR99A (microRNA 99a)
- CD200R1 (CD200 receptor 1)
- CRK (CRK proto-oncogene, adaptor protein)
- CTCF (CCCTC-binding factor)
- MIR181C (microRNA 181c)
- MALAT1 (metastasis associated lung adenocarcinoma transcript 1)
- RPE65 (retinoid isomerohydrolase RPE65)
- UVRAG (UV radiation resistance associated)
- PLEK (pleckstrin)
- JPH4 (junctophilin 4)
- HCRTR2 (hypocretin receptor 2)
- AIMP2 (aminoacyl tRNA synthetase complex interacting multifunctional protein 2)
- EMD (emerin)
- PLAU (plasminogen activator, urokinase)
- MIR429 (microRNA 429)
- STK11 (serine/threonine kinase 11)
- APBA2 (amyloid beta precursor protein binding family A member 2)
- PIK3CD (phosphatidylinositol-4,5-bisphosphate 3-kinase catalytic subunit delta)
- CXCL13 (C-X-C motif chemokine ligand 13)
- PCDH10 (protocadherin 10)
- PIK3CA (phosphatidylinositol-4,5-bisphosphate 3-kinase catalytic subunit alpha)
- MIRLET7C (microRNA let-7c)
- MYC (MYC proto-oncogene, bHLH transcription factor)
- TP53 (tumor protein p53)
- SLC12A9 (solute carrier family 12 member 9)
- MIR204 (microRNA 204)
- CKAP4 (cytoskeleton associated protein 4)
- S100A6 (S100 calcium binding protein A6)
- ESR1 (estrogen receptor 1)
- ETV5 (ETS variant transcription factor 5)
- RUNX1 (RUNX family transcription factor 1)
- HCRT (hypocretin neuropeptide precursor)
- PIK3CG (phosphatidylinositol-4,5-bisphosphate 3-kinase catalytic subunit gamma)
- FOXC1 (forkhead box C1)
- CASP3 (caspase 3)
- TP63 (tumor protein p63)
- NFE2L2 (NFE2 like bZIP transcription factor 2)
- SESN2 (sestrin 2)
- GRAP2 (GRB2 related adaptor protein 2)
- ENO1 (enolase 1)
- CDKN1A (cyclin dependent kinase inhibitor 1A)
- MAPK14 (mitogen-activated protein kinase 14)
- MIR206 (microRNA 206)
- AKT1 (AKT serine/threonine kinase 1)
- ZFHX3 (zinc finger homeobox 3)
- AHSA1 (activator of HSP90 ATPase activity 1)
- CDH1 (cadherin 1)
- MAPK1 (mitogen-activated protein kinase 1)
- MIR27A (microRNA 27a)
- SCGB2A1 (secretoglobin family 2A member 1)
- DEPDC1 (DEP domain containing 1)
- IL6 (interleukin 6)
- EIF4A1 (eukaryotic translation initiation factor 4A1)
- CCND1 (cyclin D1)
- VPS11 (VPS11 core subunit of CORVET and HOPS complexes)
- KDM1A (lysine demethylase 1A)
- MIR205 (microRNA 205)
- PRDX6 (peroxiredoxin 6)
- POLDIP2 (DNA polymerase delta interacting protein 2)
- RNF19A (ring finger protein 19A, RBR E3 ubiquitin protein ligase)
- KRAS (KRas proto-oncogene, GTPase)
- LTF (lactotransferrin)
